Organism: Caenorhabditis elegans
Source: Gene Ontology annotations
Aspect: biological process
Evidence codes: IEA electronic annotation

Genes annotated directly (2):
- gcst-1 (Aminomethyltransferase): involved in, IEA
- gldc-1: involved in, IEA

Further genes annotated to more specific terms (3):
- gcsh-2
- M04B2.4 (FAD-dependent oxidoreductase domain-containing protein 1)
- gcsh-1

GO term: glycine catabolic process
The chemical reactions and pathways resulting in the breakdown of glycine.
Identifier: GO:0006546
Synonyms: glycine breakdown; glycine catabolism; glycine degradation
Parent terms: is a glycine metabolic process; is a amino acid catabolic process; is a proteinogenic amino acid catabolic process
Child terms with annotated genes: glycine decarboxylation via glycine cleavage system (5)
